Organism: Candida dubliniensis CD36
Source: Gene Ontology annotations
Aspect: biological process
Evidence codes: IEA electronic annotation

Genes annotated directly (1):
- PHO85 (cyclin-dependent serine/threonine-protein kinase): acts upstream of or within, IEA

GO term: traversing start control point of mitotic cell cycle
A cell cycle process by which a cell commits to entering S phase via a positive feedback mechanism between the regulation of transcription and G1 CDK activity.
Identifier: GO:0007089
Parent terms: is a positive regulation of G1/S transition of mitotic cell cycle
